Organism: Homo sapiens
Source: Harmonizome dataset GeneRIF Biological Term Annotations
Set type: biological term
Association: gene-biological term associations from literature-supported statements describing functions of genes
Measurement: association by literature curation

Genes (9):
- ATM (ATM serine/threonine kinase)
- EEF1A1 (eukaryotic translation elongation factor 1 alpha 1)
- MAPK15 (mitogen-activated protein kinase 15)
- MDM2 (MDM2 proto-oncogene)
- MDM4 (MDM4 regulator of p53)
- PCNA (proliferating cell nuclear antigen)
- RPL6 (ribosomal protein L6)
- RPS14 (ribosomal protein S14)
- TP53 (tumor protein p53)

Gene set: hdm2mediated
